Gene list: H3K4me3_HepG2_hg19_1 (part 1 of 4)
Species: Homo sapiens
Database: Harmonizome dataset ENCODE Histone Modification Site Profiles
Set type: histone modification site profile
Association: gene-histone modification site profile associations by modification of histone near gene in cell line
Measurement: histone DNA-binding by ChIP-seq

Genes (10891):
MCPH1, HAUS7, RBMS1, PITPNB, RASL10A, ACBD4, SLC35E3, MVK, AMN, PER3, SLC25A40, MTMR9, NOD2, MRPL45, MAST1, HSD17B7, EPS8, SEMA3A, DCTPP1, FAM86DP, PDCD5, PENK, SDCCAG8, CCPG1, PCDHB15,
IGFALS, LARS2, MT1H, NEK8, RPS25, EPHB1, NDUFA6, COMMD5, MAPK15, CRIP3, ACAP3, CYP2D6, IMP3, NACA, JAZF1-AS1, GPHRA, AKR1B1, SAXO2, SLC5A5, AKAP8, ADAMTS15, HADH, ARL9, GPR155, CALM1,
AKT1S1, PLA2G4F, RAP1GAP, NUP85, NRIP3, FERMT1, MISP, RYR2, CSRNP2, BAG3, BAG5, HSBP1L1, CTTNBP2NL, DEAF1, BAHD1, DDX41, DOCK4, HAUS5, MIR3180-4, DBF4, FOXD3, MIR4469, CLTC, AKR1A1, MIR4646,
SEC24C, FBXO5, REPS1, RIMBP3, MYG1, ANAPC4, COL8A2, IST1, LOC100652770, PTS, JPH4, MIR4710, SDHA, PDE6C, PNISR, PSMD13, CDCA3, AOPEP, CALR3, PLBD2, NAIF1, CCDC71, NOPCHAP1, GMDS, HAUS1,
ASB1, SKAP2, NPC2, HDHD2, SLC25A42, DISC1, SLC25A32, SLIRP-OT1, PPP1R3D, MAPT, ITGB2, CAPN11, C3orf70, HILPDA, SGPP1, CNIH4, ZNG1C, GOSR1, PPT1, COG1, NQO2, KIAA0753, LYZ, GTF3C3, PALM3,
BTC, FJX1, ARID2, RHOBTB3, PCOTH, AMACR, MDM4, PTAFR, CWF19L1, IFI27L1, INPP5J, NKX2-1, PRR14L, SAP30BP, GRM8, C2orf15, ABLIM2, RALGPS1, PPP1R14C, CEBPB, CHRND, PJA1, BBOF1, HTR7P1, C16orf95,
KRT19, SINHCAF, PSMC3IP, NDUFA3, SCARNA13, DCBLD2, FOXM1, MAP1LC3C, CALML6, NACAD, ANKRD31, IRAK2, PPP3CA-DT, CAMK1D, FAM91A1, LINC02870, FAS-AS1, KLHL18, NOMO2, H2AX, PYCR2, CBX3P2, MEX3C, CRB3, PEX39,
CAPNS1, KLF11, GRAMD1C, IP6K1, MXD3, PIP5K1B, IK, SH2D3C, SFSWAP, PIGU, PALS2, NRDC, CFAP161, ADI1, PJVK, HDGFL3, NAP1L5, IKBKB, GREM1, TAMALIN, EDARADD, DUSP22, NFATC2IP, CDT1, EVPL,
LPGAT1, HERC5, B3GAT3, CCDC28B, ATP5F1A, ACTA1, S100A6, GRHPR, CLK2, KATNBL1, PTMA, ERAP2, OSBP, BANF1, PRIMPOL, POLR2J3, KDM2A, GLT8D1, MMS22L, L3MBTL1, HGSNAT, OLFML2B, RBBP7, EIF3K, SCFD2,
TCIM, OTUD3, PLEKHM3, CXorf58, MIR3178, PRKCG, DHX15, IARS2, FGD4, A1BG, EEF1E1, DKKL1, PAK5, CXCL17, EFCAB13, SLX4IP, SMAP2, PLAAT4, MAPK3, DHX37, P2RX7, B9D2, SLC25A16, GDF15, MIR638,
SLC22A4, MXRA7, ESR2, GET4, GPER1, FREM1, METTL25, PTPRG, NCS1, FRYL, HMGN5, HYMAI, NLRX1, CXCL1, FAM24B, OGFOD3, PSKH1, SELENBP1, FAM86FP, HADHB, HSPD1, RASA4, MYH16, MIR4797, OFD1,
JTB, PEX1, PANK1, ABCC6P2, DNALI1, PROSER1, ARFRP1, NIPA2, MNMIP1, CRYZ, CFAP36, NHERF1, ANKS6, SAMD15, NHERF2, NT5M, CHAMP1, ARHGEF11, PEX13, VIRMA, MRPL49, ABRACL, KIF12, ABCC3, HSD17B10,
GPR85, SERPINB9, KLHL25, KRTAP10-4, RAD23A, NARS1, PRLR, RRM1, ESPL1, BRCC3, SCN9A, IGDCC3, SAT2, KDM3B, PDRG1, RAB2B, POLR2J, MYO6, EPB41, HMGXB3, SH3BGRL, RABGEF1, KIF15, C1QTNF4, CD47,
CPNE8, CDV3, PGAM1, KDM4C, MCMDC2, SFI1, OSCP1, KLHL32, CP, CPS1, CSTPP1, CTNNBL1, PLA2G7, RCCD1, HNF1A, PDCD7, MSI2, RCN1, NECAP2, IRF9, KCNS2, PLXDC1, RBM17, RSPH1, PHLDB1,
KCTD16, SAP18, C1orf116, HMGCR, MIMS2, MRGBP, NUCKS1, KIF3C, DENND2C, DIS3, MAF, NRF1, DUS4L, ASH1L, MSL2, PLGRKT, RAP2C, ADRA2A, CDKN2A, RAET1K, KHNYN, POPDC3, ERVK13-1, GIPC3, ABCC13,
DEXI, IFNGR2, FZD2, FAM114A2, BCAR3, KIF2C, RANGRF, CRYL1, RHBDD1, SLC26A2, DEDD2, NAALADL1, MYLK3, RAB18, FAM47E, LEAP2, FANCD2, CCDC174, MRPL54, ITGB1BP2, LOC728554, CXorf38, MIR3917, ADGRL2, MKNK2,
MORC4, LRP6, MIR3199-2, SETD5, RABL2A, NEUROG1, AHI1-DT, EVA1A, IL12B, DRC2, ARHGEF2, SH3GL2, MRPL34, MIR3175, MARCKSL1, B3GLCT, EXOSC2, RABAC1, POC1B, SMIM26, RTKN, FXYD2, MROH7, NPNT, APOH,
MCM2, PDK3, PDLIM3, LCA5L, MRPL13, DNM1, ITPA, ARF6, PDIA3, PDX1, COPZ1, LOC729609, HOXC5, RNF103-CHMP3, LIMD1, FGF20, MYO3A, CARM1, RBL2, NBPF11, LOC100289561, PRPS1, IMPACT, NOMO3, MIR22,
CTDNEP1, RIPK4, LRFN5, C1QL1, ACBD7, MFN2, LRG1, MICOS10-NBL1, GRB7, MIR1247, IRAG2, RBCK1, MYH9, KIAA0930, GALNT18, LINC01600, BECN1, GTF2H3, PIK3R2, FYCO1, SFT2D2, C10orf95, GAMT, MIR4754, BLCAP,
EPCIP-AS1, NAA20, TMEM266, COA3, H4C1, FAM78B, CDC14A, CSKMT, ERBB4, ATP5F1E, CDIPT, BCAS2, LRRC8C, AKIP1, NUP133, POLA2, RPRD1A, KPNA3, MTCH1, NEXMIF, RBM28, BTBD19, MAFK, AARSD1, GLRX2,
EXOSC6, STMP1, SEPTIN7P9, IZUMO4, COL9A2, ACADS, DNAJB9, MORF4L2, ADCY2, HMCES, ARPC5L, EXTL3, ACVR1, LOC100507634, PROZ, FAM131A, C1orf159, HYOU1, ADAMTS16, PPL, MAIP1, LINC01554, APOL4, NAE1, FBN2,
KCNC3, CD68, SEC61B, SDHAF4, INSR, JMJD1C, MOAP1, RNF144B, CIMIP2B, GJB6, MBD5, AOC4P, HMMR, EMSY, HLCS, GPR68, POGLUT2, MYB, BEND6, MIR4522, CENPM, IMMT, ANKRD29, C1QL3, HAP1,
EPHX4, ETNK2, MSRA, GARIN2, RAE1, LARP6, ID4, FBP1, KCNT2, SDHAP1, AKAP11, FBLN5, SLC39A1, GJB3, CALY, PAK2, C19orf44, PRODH2, MIR3913-2, RBM15B, PEX14, PTBP2, CA5A, DNAI7, MARCHF6,
SPMIP4, KREMEN1, B3GNT8, NDUFA7, SLC71A1, NSA2, ARHGAP42, HIVEP2, CDH12, NPR3, PRKAR2B, NUDT3, CALCB, NGLY1, GTF3C4, FAM13C, PUSL1, LRRC8E, CHTOP, MCM5, SLC43A2, RAB30, RNLS, KLHDC8B, PRICKLE4,
GTPBP10, NTAN1, IRGQ, DYNC1H1, KL, FAT4, AS3MT, PMS2P4, SLC8A3, CRIP1, GALK2, PEX10, PCIF1, BMP1, DBNDD2, BLOC1S5-TXNDC5, QRICH1, MCCD1, FUNDC1, CCDC181, LRRIQ1, POMZP3, KCNG3, PROS1, RGL1,
PGLYRP2, CASKIN2, SLC16A6, DYNLT3, MAP1A, RINT1, CCNP, ARPC2, PSD2, MIR4666A, C11orf71, SCARA5, PTEN, NAB1, NFIC, MAB21L3, PTGR1, GAS1, CPSF1, GDPD3, RTF2, RIN2, PRDX4, DCUN1D5, CHURC1-FNTB,
TIMM29, DEPDC1B, GTF2F2, LTO1, PLEKHA8P1, ACOT4, BTD, DUS3L, RPL19, POLR3G, EIF3G, CDC23, ABCA17P, SLC38A11, MIF, SELENOW, SHFL, MGAT2, CLIC3, ANO9, C11orf68, LAMC1, DDX28, SIPA1, PRPH,
INO80, RAB5C, PKN3, NABP1, CBX2, CSGALNACT2, BRPF3, EBI3, PGRMC1, GSDMD, MRPS31, RORC, ITPKA, PANX2, GMPPA, NCKIPSD, MIR3655, COX4I1, AMER1, NFYB, GNA11, POFUT3, HSPG2, COX7A2, ETV7,
BAX, MPV17L2, RHOD, PRMT5, MRPL4, RNF125, MIR424, SMC5, JOSD2, ANTKMT, MEMO1, PMS2P5, KIF1C, SLC49A4, MIR4729, LRRC42, RSBN1, PABPC1L, MED23, EPC2, KRT8, SCN2B, SLC22A10, PIGV, FKBP9,
AKAP9, GABBR2, CASP10, NME9, GPX7, AKAP5, HIBADH, CDH16, P3H4, CCDC40, CUEDC1, SLC35G2, RESF1, C8orf44, ACADL, EWSR1, NHERF4, RBM4B, DHX38, CTU2, BABAM1, MIR425, TSLIG2, VPS26C, EAPP,
MDGA2, GPR31, SDHAF3, CFAP418, SELENOF, LINC00479, SECTM1, PRSS33, MAPRE1, SH2D6, CENPU, NHSL1, FBXO9, SFXN3, MACROD1, PHYHD1, IKBIP, DLEU2, CCDC68, FADD, PTPN11, HERC4, NMT2, ALKBH7, NYNRIN,
APPL1, SEC16A, GLYR1, ORC4, SCO2, NSUN2, H2AC4, SIX2, MEIOB, COPS2, DNMBP, NXN, DNASE1, FBXO11, CDKN2C, GJC2, AREL1, MOCS3, ADORA1, SF3A1, SHROOM2, KLHL8, NEMF, SPOUT1, KCNJ11,
ACTR8, DEF6, AMIGO2, CLSPN, CSPG5, PSMB1, PABPC4, SEC24A, RGP1, DYNC2LI1, EIF2B4, CORO6, ATP1A1-AS1, PSMD11, SLC25A43, MGAT4A, NAA40, ANGPTL6, ADD2, ADISSP, PEMT, IQCB1, RAB1B, MRPL41, DLX3,
LOXL4, SIRAL1, SLC9A2, FOXH1, MTA3, MRPL19, DRG1, MIB1, PIERCE1, NFYC, CLUL1, DGUOK, FBLN7, RAET1E, ENTR1, SLX1B-SULT1A4, JUP, ADAMTS3, MIR4520-1, CENPBD1P, RIMKLB, MRM3, MEPE, NINJ2, CRY2,
GABRB3, CMTM4, GORAB, ARL4C, LINC00092, SACK1H, PRR19, KIF5A, MIR4256, FBXO38, TSLIG3C, HSPBP1, RPL38, MRPS5, GNG3, SERTAD1, EBPL, POP4, GATC, RHBDL1, CNTNAP1, MTUS1, CLCN7, KDM5C, ARHGAP23,
NOL6, ATF1, CHCT1, UTP4, LOC100128531, BMERB1, MIMT1, DIDO1, CPNE2, DALRD3, CDC6, C1QL4, ARG2, MTARC1, WASHC5, CDK18, SLF1, PEX11B, ESCO1, ARL4A, LRRIQ3, ANGPTL1, EPN3, PLIN1, PRPF40B,
NAT8, SLC26A5, PABPC1, PLEKHA4, B4GALNT3, CD1D, SLC25A39, FOXO1, SLC13A4, ARIH2, CTSA, REL, LRFN3, MLLT6, FHIP2B, CCDC120, FRK, FNDC11, MTPAP, PPP1R3C, SMG9, LAS1L, NPLOC4, ALDH1A3, RTN4,
PYGB, MTF2, MIMS1, GPR3, FAM24B-CUZD1, NDUFAF2, DIXDC1, SAAL1, SANBR, MSI1, NHSL1-AS1, HSPE1, PLEKHG6, MIR148A, CCDC12, CD276, APOL6, OPRL1, COA1, ENTREP1, FAM163A, MIR193B, ACOT7, HDAC4, SLC30A10,
PA2G4P4, RPLP2, SLC22A3, PRPF8, EP400, INTS15, AFF2, LDHD, MIR3661, MGC12916, HNRNPH2, ATF3, SFXN5, FNTB, NALCN, CCSAP, AP1S3, LZTS3, MIR484, NKAIN2, CACNB1, HAX1, RUSC1-AS1, SLC27A2, RNF34,
NUFIP1, RND1, KCTD19, H1-5, MIRLET7I, NAXD, HOXD13, MMP19, MUL1, CKLF, MBD4, AP2A2, EEF1AKMT2, ELFN2, KLHL24, LYSMD1, COPG1, ANXA6, MPV17L, SERPINH1, ACTG1, FOXO3, BRK1, CIDECP1, MIR4443,
ALCAM, OTX1, BTBD3, RNF103, RBM42, PTPN18, CSNK1G3, MAB21L1, NDRG2, H3C6, RPS2P32, ALG3, PRMT9, SMG7, PMM1, C1orf174, CABIN1, METTL16, FOXK2, ATG5, PHYKPL, RHEX, MOB3C, COL4A3, NUP35,
MSANTD3, MRRF, NPHP4, AP3B2, FLII, AFM, CSNK1E, GABRE, RPGR, COMMD7, FAM124A, LDAH, SETMAR, SLC66A1, BPIFB1, RAB3C, DCUN1D4, MT1A, KCNH1, DGKI, DSEL, CHST11, CEP250, NUDT7, CAPZB,
COPB2, CCN2, FLJ13224, CENPC, RGS6, ARL10, TWNK, PRKG1, PDILT, IER5L, SFT2D3, IMPDH2, PCDHGB2, PYGO1, PABPC3, CCR10, MIR614, ENTPD7, ARNT, MYO1B, SESN2, C2orf76, DISP2, INHA, IL17C,
NECTIN2, PLIN2, ARL2BP, MIA2, GABRB1, PGD, PPP1R2, RBMX, APLF, TASOR2, C14orf93, PIGQ, PRKRIP1, TAFA3, MYPOP, LRSAM1, CSTF2T, PYROXD1, PARS2, LRP3, KLHL2, DNPEP, LOC100507194, COXFA4, CWC22,
GPBP1L1, MARK2P9, POC5, CEP20, RBM20, MTIF2, DTX2, FOXO4, POLE4, RIOK1, SDSL, GNAO1, ABCA7, EPB41L4B, HOXD11, NFIX, CNPY2, ABRAXAS1, ANO10, GRINA, LINC00471, GSC, MIR3939, NDFIP2, DRC3,
PLXDC2, GASK1A, NGFR, ANKRD50, CLDND1, CNOT2, ITGB4, FBXL18, NSUN5P1, MAT1A, KCNG1, TENT4B, CHST13, MAP2, METTL2A, PLAGL1, ARHGAP5-AS1, CENPF, KCNJ4, NF2, BAIAP2, CALML4, OAS1, ANKRD30BL, NIPSNAP2,
EYA4, HUS1, THAP12, SEPT5-GP1BB, ILDR1, DNAJC27-AS1, RPL15, RGN, ESYT3, DNM1L, KIAA0319, MIR449C, RNF207, HERC3, LAMP3, GART, EDEM3, ING5, AP4E1, SLC30A4, SGO1, EIF4A1, SAP30L, SLC19A1, IGSF9,
SLMO2-ATP5E, FBXL8, AMOT, RNF123, PHF6, GALNT7, FASTKD1, HIGD2A, MIR663B, CCT6B, AVL9, MIR663A, SLCO4A1, RAB3D, IRF3, PTMS, MLXIPL, GPAT3, PHTF1, MRPS30, LOC100506469, RPS6KC1, PAG1, LRRC73, CHID1,
WHRN, LARGE2, RBM6, SLC6A15, FAM171A2, FANCA, NOP9, LHX1, NUDT8, PHF21B, ENDOG, CCNE1, ARHGEF3, DUSP4, C1orf74, RPPH1, SLTM, IP6K2, PPP1R37, WASHC2A, CCND3, DDA1, FAM131C, EXOC2, DDHD2,
PCDHB8, EMC7, ANKS3, PRSS56, FGF18, PTK7, HIVEP1, MACF1, APP, GATD3, FAXDC2, EMC6, PRKCD, CTTN, CDC20, GTF3C2, PNKD, MAP6, HMGN3, LINC02716, SFPQ, MSH6, PRDX6, ANKS1B, GXYLT1,
C1orf52, AZIN1, HTT, LGMN, H4C4, DHRS2, GOT2, DYNC1I2, LSM4, EIF6, MIR200A, FAM13B, DEPDC4, CCT3, ARID3C, PSRC1, EIF2D, LSS, MRPS17, LURAP1L, PGAM5, SACK1G, MIR4738, DYNLRB1, MOGS,
ADORA2B, FAAP100, PXMP4, CDPF1, MIER2, E2F4, HAR1B, MFSD1, OAZ2, PIGX, GALNT13, PAQR5, HCFC2, DHRS1, SLC5A2, PMPCB, PEX6, DCDC2, FITM2, CHRAC1, POLRMT, SLC7A10, DHDH, KIAA0319L, CEP152,
MKI67, CANX, RPP30, MSRB1, SENP5, C19orf73, GABARAPL1, EPM2AIP1, C2CD4D, CFAP58, PCDH7, MPZL3, NDC80, DPH3, LINC03042, EOLA1, ABCA15P, FBXW9, PCSK7, CACNA2D2, RAB35, FCF1, VSIR, LOC100507373, RBM8A,
CCNJL, EPN2, BEX5, ITGB1, EZH2, FHIP1A, P4HA2, ATP5MF-PTCD1, CTBP2, RPL37, MASTL, FAM161A, BBLN, LETMD1, MIR132, RASAL2, CLDN25, LIMA1, CHAF1B, HOMEZ, GIPR, ITPRIPL1, LMO4, RPL23AP53, CIB2,
RIOX2, PPCDC, RTL5, SLC38A10, BCL2L13, GORASP1, GJA3, SLC15A4, ROPN1L, LOC100507217, PDE1B, LDLRAD4, MITD1, CISD2, OAF, RARA, ATXN7L1, PUF60, DPP8, ZNG1E, LIN7B, MFAP3L, KCNB2, CHCHD3, SF3B6,
SEMA7A, ATXN7L2, FANCL, MCTS1, BCAS1, GNPDA2, DRAXIN, AATF, ECPAS, PSME3, ACTR3C, AMBRA1, BRD8, SEPTIN7P2, MPHOSPH8, DROSHA, F5, GPN3, DUSP10, GLB1L2, MED29, MANSC1, BAZ2A, RERE, MTA1,
BAGE5, MTRES1, PITPNM3, H1-2, PIH1D1, PKNOX2, MTM1, NCOA6, PPID, IKZF5, MYO5C, HP1BP3, FLRT3, COG4, SLX9, NAA80, LOC646903, OAZ3, HSD11B2, TLCD3A, DDX39B, MIR1470, MIR192, BBX, GID4,
PPP2CA, CARD6, ANGPTL8, SLC71A3P, CENPK, CKM, RTL8B, MIR4767, GPR63, CALHM2, ACE, SLC2A6, NKRF, GALK1, LRRC71, MIR130A, SLC6A8, ETFDH, NBL1, CPPED1, CAND1, GRIN2A, BTBD2, YJU2, ALG9,
GOPC, COA4, PIGP, LUZP6, CAMK2G, IP6K3, RBM12, DKK3, NR4A1, HRC, ATOH1, FOXI3, H4C12, MIR4456, SCAI, NOP10, CUX1, ATP5PD, SEC24B-AS1, RIIAD1, CABYR, PDLIM5, SMC3, PPIG, PAPPA,
LMNB1, HID1, DHRS11, NIPBL, AP4B1, LHFPL5, MEG8, PDSS2, C4orf46, PEA15, MTOR, DCTN2, RNF215, PIK3C3, MIR3184, FNBP1, ITGA9, AVEN, CHEK1, AXDND1, NPR1, CD74, MAP3K8, ASH2L, KIF1B,
RRM2, MIR632, PSMD7, CCDC77, EGLN2, RRS1, SIM2, EPRS1, CDCA2, RPL7A, NKTR, PLK1, EXOSC5, DLD, EEF2, MRPL9, FSTL1, ANKRD11, ESRP1, OASL, GNPNAT1, ANXA4, PCDHB13, SLC51B, DENND4B,
BCAT2, SENP3-EIF4A1, ATP5MC3, GGNBP2, GAREM2, ABHD12, MDP1, CDH15, BRI3, BCL6B, RIMOC1, COL26A1, GLA, DBT, PIP5K1A, NMRK1, AGMAT, AVPI1, MAPK9, SDF2, CCNG2, HOXB5, AJM1, HEATR5B, CNNM1,
NMRAL2P, BRF2, LRCH4, PIM1, NLRC4, PKLR, SERPINB8, GTF2A1, DENND1A, PUS3, LARP7, CUL2, RBM4, MOGAT3, MT1X, MFSD2B, PRSS30P, MAPKAPK5-AS1, RNASE8, DISP1, OTOP2, AGK, LINC00685, GLT1D1, PSMD3,
G0S2, DLK2, RPS3, LRRC75A, COL19A1, CTXN1, POLDIP3, SLC12A6, FBN1, DHX36, MVB12A, SLC7A9, FAM66A, CISH, GSK3A, RASSF2, GNG10, PACSIN2, PALM2AKAP2, PCDH20, HSPA2, AFG3L1P, LAMB1, RTN2, SERPINA13P,
IL6R, MNS1, SLC12A2, FBXO28, SGSM1, CHRDL1, DOP1A, OSBPL1A, SKP2, ARHGAP40, PRADC1, FXYD1, PRICKLE1, JPH2, AEBP2, ADSS1, PYGO2, PPP1R9B, PRDX2, LINC03040, FAAH, CEP126, ARB2BP, PES1, PHB2,
ZFTA, HSD11B1L, DIAPH2, FXR1, SLC9A5, AAMP, MCEE, ALDH1B1, PBRM1, MLLT11, ACER3, FOXE1, SLC25A4, LMAN2, OPRK1, PGGHG, ACER2, CTBP1-DT, LOC389332, CXADR, MAP1LC3B, H3C13, MKRN3, DPY30, AMZ1,
ATP10D, PROM1, CDRT15P3, PPAT, MRPL37, PRSS3, FAHD2A, MTMR10, ATXN2, DEGS1, S100A14, LRP12, CCDC138, PARN, CTNNA1, DDX27, NFE2, MIR3199-1, LYSMD2, HOGA1, MRPS10, GSAP, MIR1976, CCNT1, BRD3,
ATXN7L3, SKA2, NUP188, ENTPD6, FLJ21408, ANKRD12, BRSK2, MBP, SLC16A10, PAX6-AS1, RFX1, MFF, NUDC, RFPL2, CXCL12, LYPD6B, CYB5B, DRAM1, EIF2AK3, NR1I3, MORN3, DOCK1, BNIP2, DIO3OS, NCEH1,
AIDA, CYP2W1, ITPR1, LRIG2, LIG4, DNMBP-AS1, SH3PXD2B, RPS6KA5, GPALPP1, ESYT2, CSPG4, MIR1538, BCL2L11, FAM89A, RNMT, POLL, HEXIM2, LIN7C, CC2D2B, KRAS, PSMD9, SCAMP4, DDX23, PIGT, FDX1,
CDC42EP1, MOCS2, CNIH3, ARSJ, VXN, DHRS4L1, KCTD12, NBN, SLC22A12, CDC27, EFTUD2, LOC284865, DKK1, IPMK, ALG2, SEMA6C, SLC29A4, ECSIT, MAGI3, ASCC1, RPL21P28, DNAJC19, MIR181C, ENAH, RNASE4,
IGDCC4, CEBPG, CHP2, MAPKAPK3, ARHGEF28, MRPL28, NAA50, N4BP2L1, PAQR4, PELI3, P2RX4, SAC3D1, CCT8, GALM, SHH, HCN3, ELP6, RXRA, NTPCR, EMC3, E4F1, KLF12, CKS1B, DENND1B, C1R,
LOC643770, AEN, PHF20L1, IBTK, PODN, RGS7BP, SH3BGRL2, NAT16, GLTP, SMARCD3, AGFG1, CH25H, ARPC1B, RNF4, MAPK7, PTGDR2, MED12L, TLNRD1, MOSPD2, CADM2, RNPEP, C11orf24, RCOR3, KDELR2, MLLT1,
FKBP4, FSIP1, EEF1B2, RASSF8, NANS, MIR152, APLP1, ARIH2OS, C16orf86, SAFB, MIR3148, ABCA2, IARS1, OTUD5, HAAO, EXOC3, E2F7, NUCLEOLIN, RSPO3, AK3, KCTD5, SCARB2, HECTD1, RUNX1-IT1, AFG3L2,
LOC153684, RIOK3, SLC25A38, DNMT3A, SLIT2, AIF1L, SAMD5, RABEPK, CCT7, HS3ST3A1, QARS, SLC20A1, RPL36AL, MR1, NRARP, PIK3CA, FLT3LG, RNF38, PHB1, PPP6R2, LHFPL2, DICER1, NAAA, FUT4, FRA10AC1,
COMMD8, FARP1, CYP7B1, CBFB, ITGA1, BAD, ELF5, KDF1, MIR4790, CD63, POU3F2, MIR4787, NUDT14, LONP2, SF3A3, DTX3L, PARM1, CEP63, HOXB8, MRPS27, CYC1, NUFIP2, RABL2B, GABARAP, LINC00574,
PDLIM2, NCDN, RNF170, ACTL6A, NDUFB8, IQGAP1, PLEKHJ1, PICSAR, CACTIN-AS1, ANKRD9, CYRIB, PIPOX, PRDM10-DT, DPYSL4, ARMC1, FRMD3, KCNK15, NEUROG2, RORB, MPZL1, DHRS4L2, OGT, PURA, SIRT1, CASZ1,
SENP3, RBM15, EID1, MIR4523, PLCG1, ADCK2, AK8, ATP6AP1, CORO1B, ATF2, CREB3L3, SLC27A6, RASD2, BLOC1S6, LINC00426, AACS, DAP3, DNLZ, BORCS8-MEF2B, KLRC4, MMGT1, CASR, RNF214, DRG2, KLHDC10,
MIR92B, DNAAF8, MIPEP, SERPINB6, ATP6V0E2, PAICS, IL13RA1, CHMP5, H2BC3, KLLN, LMO1, CEP95, HAUS3, RAB5IF, SLC16A14, LINC01465, RNF187, RNF25, NECTIN3, GFOD1, EXD2, KCNN1, KCNH8, PCLO, FOS,
SCN5A, CLINT1, BDNF-AS, BBS12, FBXO44, KLHL23, PHKA1, NODAL, AKR1B10, ANKRD39, SEPTIN5, SEMA4F, NDUFV1, LOC100289511, ADRM1, CWC25, DAPK1, CD302, SLC10A3, SAMHD1, CASS4, PIP4K2A, SLC25A19, ATG16L1, SMAD5,
ATP5PB, NR2C2, GMFB, LYRM9, KCNJ2, MIR9-2, ARGLU1, SASS6, FHAD1, BBS7, RPS27, CAV1, NSMCE1, LOC642236, HNRNPL, PFKFB4, MYO10, GPR137, SLC2A2, IGFBP7, MMAB, CEP97, PTPRH, PPP2R5C, ARFGAP2,
DNASE2, RND2, MGC72080, HES4, CD24, GGN, LINC00273, PDE8A, GSC2, ADGRG1, MYO19, ATP5F1C, ATP2A3, IFT140, BMPR1A, ECEL1, RAB15, OXSM, C1orf198, GKAP1, IRS1, ANKZF1, RRP8, ODF2, DHX30,
PKHD1L1, QSER1, JRK, CWC27, RGR, CDC42SE2, RAB27A, GLI3, RDH13, KMT2E, FAM3B, DGKH, FRMD8, ATXN10, RMC1, PYCR1, MIR4322, CTIF, HDAC8, SERPINA5, BBS5, NAA15, NOC3L, HSP90B1, ARHGEF25,
RAB2A, HAMP, EEF1DP3, MIR4733, PMEPA1, LOC642361, SEMA4A, PODXL, MRPL43, MT1G, F12, CMTM6, MPP1, C2CD4A, ANKS1A, COQ5, HMOX1, FOXK1, FOXL2, NDUFB3, HDAC1, MORN1, RWDD2A, PHF1, ATP12A,
PDIA6, CITED1, DPM3, SH3TC1, MT1E, SACM1L, HNF1B, LINC00597, LMBRD2, OIP5-AS1, PEX5, RAB21, FEN1, OGA, MCMBP, ARHGEF39, RNF7, SHPK, ARPC1A, POLR1B, RBBP5, PRMT2, OBI1, KCTD18, SLC34A2,
GLI4, MAX, FTSJ1, RASGEF1B, LIF, SETDB1, PSPH, ATAD2, INTS9, RIBC2, MEGF10, PLPPR2, ACYP2, ENOPH1, KPNA6, NR3C1, SAP30, CGREF1, NCOA3, MED28, HSPA12A, MIR4715, CHM, CFLAR, NDUFS8,
FBXL7, PAFAH1B2, GPRIN1, MAP3K10, FBXW11, SLC17A2, MIR4781, DCAF16, CCL25, BCL11A, NEIL1, COL4A5, CSK, CYP4F3, BPESC1, MEPCE, REEP6, TSLIG3A, CDKAL1, CHD1L, C12orf57, MAGOH, GINS1, COA6, ARHGEF26,
DENND1C, ARHGAP21, KIDINS220, NMNAT1, C9orf152, CCDC83, KRTCAP2, GABRA2, VCF1, HMGCS2, GDAP1, MYO9B, MRPL16, RNU4ATAC, MIR20A, PSD, CCDC116, GADD45A, PPP3CB, NIT2, ABT1, MAP4K2, CDC37, RPS7, CISD3,
ATPSCKMT, MIER1, KLF13, NFKBIZ, MTBP, GMPS, RPL39, GPR75, NPRL3, DMRT2, PMF1, DUSP18, ATL2, KLHL35, CRLF1, ERF, MAD1L1, MOB3A, AIMP2, CYP2J2, MAST3, NAPA, PI4K2B, PVALEF, GMFG,
SLC11A1, HYCC1, MIR4420, ALG1, GPR143, NICN1, NGDN, NETO2, NCKAP1, ACVR2B, CSAD, SGK2, FRMD8P1, PILRA, ERCC2, CDR2, MKLN1, LRRC4C, GABPB1, NEU3, RAC1, RAB8B, BMP2K, GREM2, PIK3R3,
AGBL4, CDX2, SPEN-AS1, LEPR, ATRAID, RGS5, MAGT1, EPHA6, NDEL1, PLPPR4, MBTPS2, COMMD1, CCDC90B, HJURP, GNA14, AQP4-AS1, BMPR2, GALE, PFKFB2, SMC6, FSTL4, RNF121, MAGED2, RELCH, GPR50,
DCLRE1B, RBM14, MAML3, CYP51A1, RECK, FAM120AOS, HNRNPA3, FES, DPH7, ID3, LOC100507501, NOL4L, SNHG28, GUSBP5, PINX1, PRSS21, HYAL2, ROGDI, ME3, CLPB, CCDC136, RPL5, LOC100129361, PCSK4, SERPINC1,
PDE3B, INTS2, KIAA1614, RIC8A, TRIR, EHD4, MIR4714, SELENOK, KLC3, C4orf33, H2AC16, ANKMY2, KBTBD3, DDN, CHCHD6, NANOS1, HOXA9, SLC5A6, CENPW, LARP4, CD82, RMI1, SEPTIN10, HYAL3, CEP57L1,
MCM7, NSMCE4A, GTSF1L, RNF166, LOC440461, MEX3A, PAFAH1B1, EPM2A, AHCYL2, ENOX2, DYNLT1, BCAP29, PDE6D, CEP131, ACYP1, PIGY, PPFIA3, LRRC25, MED16, NXF1, PPP2R2C, QPCTL, RPS6KB1, JMJD4, SLC30A3,
RNF19B, CDC42BPA, ELAPOR1, SEC14L5, RAB11FIP3, PRH1-PRR4, ABCC6, LIG1, RPL23AP82, SLC10A4, ABAT, FBXL2, CBR1, SEC14L4, NUP155, SLITRK5, CYP20A1, POLB, MIR4687, INO80C, EFR3A, MAL2, NUDT21, PRXL2B, NPHP3-ACAD11,
EGFEM1P, NDUFB4, RUFY4, PCNX1, PIK3R1, ANPEP, LRRC14, ANP32A, IDS, RNH1, PRKCI, BZW1, IPO7, CCDC117, ARF3, EFEMP2, RFK, PPIL4, SEC16B, LIMS1, DHX57, NUDT15, SLC3A2, SEH1L, FBXO25,
SMARCD2, PCDH19, BCL11B, RUBCN, MFSD11, C8orf34, CD99L2, CLSTN2, NELFB, CD40, CYB5R1, AK4, CDR2L, PURB, DMGDH, COL12A1, DGKQ, LSM7, C15orf40, RNF213, PGF, SHISA5, NUDT12, PIAS1, FCSK,
BICRA, EIF4A3, LGALS3BP, SKP1, CDK1, LRRC61, BCAS4, LSR, MRPL22, NAB2, PEG10, ASB16, EPS15L1, ADRA1A, GAB2, ADIPOR2, SLC25A3, CNIH1, GNL3, ATP1B3, AMOTL2, CCL16, MFSD8, CIROZ, NRROS,
MDH1, CCNB1, NDUFV3, NKAPD1, LRRC10B, PHF13, DNAL1, MXD1, NAXE, CA4, CSRNP1, CDK5RAP1, DOCK3, C2orf72, LYSMD4, INHBC, UQCC5, DCUN1D3, RPL13AP5, CFAP221, ACP6, DGKE, SERINC3, FYTTD1, EIF3D,
FAM171A1, CNNM3, RIF1, RPS23, ANGPTL2, HPCAL4, MLF2, PRPF6, SLC2A12, HOXD1, NARS2, CAAP1, ANKS4B, CYFIP1, IFFO1, ABHD15, IL15, HOXA13, GOLGA8A, KIF6, CYTH3, APAF1, CEP170, GSTT1, CMTM7,
POLR2K, FBXL3, ERLN, DCLK2, MYCBP, PKM, MIR1292, PDK2, CPEB1, MINDY1, PDZK1, PDCD11, C1orf56, FNIP2, NRAS, LYN, MIR718, RALBP1, SMIM14, HRAS, COL16A1, FAM86HP, GFI1B, GIGYF2, CYP1A1,
METAP1, F10, RAB33A, RPL41, CEND1, PIAS3, BTN2A1, ATAD2B, RPL8, AQP3, MRPS12, G6PC3, ACIN1, HPSE, EGLN3, AP3D1, ITGA4, LARGE1, GHR, CAPN1, CKAP5, NUMB, SETD2, PCBD1, MAN1B1,
RPAP2, NAP1L1, MIR22HG, ADH4, RPS4X, ANAPC15, MAPK1IP1L, MICU2, LSM3, EPG5, RNF182, LOC100134368, SLC25A23, RUNDC3B, FYN, FECH, NCOA5, LATS1, HAR1A, CNKSR1, CAMSAP2, PHOSPHO2-KLHL23, BBIP1, LHFPL1, CREG2,
PRDX1, INPPL1, MIS12, ASAP3, DPM1, CBY1, SMCHD1, RTN4RL1, CARMN, PPP1R27, FOXB1, PDAP1, MBNL2, ABCA5, MGC16275, CCDC39, GPR135, PER2, MANEA, SDC3, ABHD17A, RBM24, SAR1B, MIR106A, DUSP15,
SAPCD2, PLPPR3, DPY19L2, LRRC8B, ABHD8, IRS2, GLRX5, ESRRA, LPCAT2, CIZ1, RNF152, HPCAL1, JUND, PTP4A2, NRXN2, GIPC1, MIR10B, SERPINA10, PLA2G4D, LOC100287846, NUP62CL, SCARNA16, LOC440434, CARMIL2, ABLIM3,
ISY1, PEAK1, CACNG4, GLT8D2, GUCY1B2, PLPBP, CLCF1, NOL11, GTF3C5, DNAJC12, RECQL5, KHDRBS1, SHF, NRSN2, MED22, DNMT1, LOC100132352, PTGER1, RTTN, APEH, FNDC4, ANKRD45, SETD3, FCGRT, AHNAK2,
KLRC4-KLRK1, MPO, CGNL1, RTF1, MED25, GLOD4, LRIG3, SIDT1, PPP1R12B, H1-10, ANKRD49, MRPL30, RPS20, HMGCL, AMZ2P1, CHADL, SEC22C, PARP11, NDRG3, HOXC4, INO80D, IGF1R, SLC35D1, IGF2R, METTL26,
NRSN1, SBDS, ATM, PLAU, GSS, RCSD1, GTSE1-DT, DBP, BBS1, HNRNPR, CCZ1, CIMAP3, C1D, DNAJA3, HNRNPA1, DDX20, LOC389247, SHKBP1, NLN, H1-0, MVP, PLEKHA7, FKBP3, RAD51B, PLCB4,
RPL30, EIF4A2, NCSTN, RAPH1, SIKE1, RAP1A, CLIC4, MAPK8IP3, INCENP, KIF2A, CACYBP, ELOVL2, RPL23AP7, HEATR6, DPH1, ARMCX5-GPRASP2, FOXP4, NIPSNAP3A, EIF2AK2, FIP1L1, SMC4, LRRFIP2, MRPS14, LRPPRC, PLK4,
EMC8, AUP1, ORAI2, LPXN, RPTOR, PPP1R3B, COA5, LRRFIP1, RBM41, P2RX5, EXOSC8, NOLC1, LOC100288748, MYBBP1A, CLYBL, OGFOD2, ARL8A, PTCH2, OVOL1, PAM, CEBPZ, FIBCD1, CEP76, INPP5B, MFSD6,
MRM1, LOC100630923, FBXO6, ANGPTL5, ITGB1BP1, ADAP2, CENPQ, DPY19L2P2, PAXX, LY6S-AS1, GTF2IRD2B, MFAP4, DELE1, LYSMD3, OCIAD1, C1GALT1C1, SLC46A1, SAMD8, LINC00526, SIGIRR, CAMLG, PRR18, HIC1, BOD1, MPND
